Organism: Escherichia coli K-12 MG1655
Source: iModulonDB, dataset modulome
Method: independent component analysis of an RNA expression compendium
Expression variance explained: 0.37%

Member genes:
- pspA (b1304): phage shock protein A [Transcription]
- pspB (b1305): phage shock protein B [Function unknown]
- pspC (b1306): phage shock protein C [Transcription]
- pspD (b1307): phage shock protein D [Function unknown]
- pspE (b1308): thiosulfate sulfurtransferase PspE [Inorganic ion transport and metabolism]
- ibpB (b3686): small heat shock protein IbpB [Post-translational modification, protein turnover,and chaperones]
- dgkA (b4042): diacylglycerol kinase [Cell wall/membrane/envelope biogenesis]
- pspG (b4050): phage shock protein G [Function unknown]

iModulon: Phage Shock iModulon
Regulator: RpoN+IHF+PspF
Function: Phage shock response; response to filamentous phage infection and/or extracytoplasmic shock
Category: Phage Shock
Overlap with the known regulon: precision 75%, recall 100%
